GLT1D1
Homo sapiens, miEAA, NPInter mature

microRNAs (23):
- hsa-miR-1298-5p
- hsa-miR-141-3p
- hsa-miR-10b-3p
- hsa-miR-151a-3p
- hsa-miR-449c-3p
- hsa-miR-30b-3p
- hsa-miR-30e-3p
- hsa-miR-200a-3p
- hsa-miR-30a-3p
- hsa-miR-487b-3p
- hsa-miR-369-3p
- hsa-miR-1294
- hsa-miR-619-3p
- hsa-miR-623
- hsa-miR-30c-1-3p
- hsa-miR-490-3p
- hsa-miR-3155a
- hsa-miR-34b-3p
- hsa-miR-384
- hsa-miR-30d-3p
- hsa-miR-498-5p
- hsa-miR-1243
- hsa-miR-650
